Organism: Homo sapiens
Source: Harmonizome dataset ENCODE Transcription Factor Binding Site Profiles
Set type: transcription factor binding site profile
Association: gene-transcription factor binding site profile associations by binding of transcription factor near transcription start site of gene in cell line
Measurement: transcription factor DNA-binding by ChIP-seq

Genes (2163):
LINC02875, ADCY5, CDA, CLMN, AMMECR1L, BMPER, CATSPER4, CYREN, C12orf42, CD14, CCDC134, ASB13, CRISPLD2, CIZ1, ARPC5, CDK9, CCNI2, COX6B1, ATG4C, ATF7, CMSS1, CHIC2, COL18A1, ADCY8, AKR7A2,
CACHD1, ARL6IP6, ATG7, ACHE, AGA, ANKRD20A2P, COPS8, AKR7A2P1, C19orf25, CD8A, CALR, ARID1A, ALG8, ADAMTSL4, ACAD10, POU2AF3, ACO2, C8orf44-SGK3, C5AR1, COQ8B, CBX3P2, C20orf203, ARMH1, APOL2, CCDC43,
CDH24, COPS4, ANKRD20A5P, ABCC4, ARMC5, AKIRIN2, CHMP4A, CDC123, ATG3, ATM, BTBD7, CHFR, ACOX1, AP1G2, ATN1, ARHGEF40, BNC2, C9orf43, B4GALT6, BLOC1S3, B3GALT4, C4orf46, CARHSP1, CEP63, COX14,
CDX1, CDC37, CHRM1, ARFGAP1, CENPF, CNPY4, CCDC32, CACYBP, COA8, ARF6, BNIP3L, ACAD11, APRT, CD44, CLIC3, COL20A1, AP3M1, CDC16, BEX5, CD55, ANKLE2, CGGBP1, CCR10, CAB39L, ANP32E,
CDC73, CCR5, CFAP95, CCT7, CAND1, CFAP161, CMAHP, CDK11A, APLN, ANKEF1, ALMS1, ARID1B, ACTRT3, BUB3, CDH13, ADA, CLU, C2orf81, AZI2, C1orf87, STUM, CDC42BPA, CITED1, CLPTM1L, ADAR,
CEBPB, C22orf31, AGBL2, B3GALNT2, CDCA7, DOCK8-AS1, ARL2-SNX15, CLSTN1, BAHD1, RBIS, CHCHD4, ANKRD27, C14orf119, CAPRIN2, ALG10, BSND, CACFD1, CAPN1, BRINP3, CHST11, CDRT15P3, GOLM2, B4GALNT4, CAPZB, COX7A2L,
ARRDC1-AS1, ACSF2, ACBD3, ADAT2, CCNJ, AHNAK, CHAF1A, INTS15, ADAMTS10, CBLC, CREB3L1, CDK13, BIN1, ARHGAP29, C9orf85, AJAP1, CLCN2, CORO2A, BICDL1, CFAP418, BRD7, CHTF18, B3GAT3, CCNDBP1, COMMD8,
C1GALT1, ODR4, ATP6AP1, ADGRB1, ADCY4, CD38, VSIR, C5orf15, ATL2, CENPM, UQCC4, CEND1, C6orf62, ATPAF2, CEP170, BPTF, ADAMTSL2, ARHGAP4, C20orf96, BCL2, CKAP2L, ADRA1B, ZFTA, CPEB3, KCNJ5-AS1,
C22orf23, HPF1, CASD1, CELSR1, BMP4, AFG3L2, BRAF, ANXA7, FAM241A, KNL1, ADAM11, ARPC4, CPAP, ALKBH1, B4GALT7, B3GNT2, CCL17, CCDC174, BARX2, CCT4, CDK20, ALDH4A1, ACVR2B, ADRA1D, ARL15,
ADCK5, ANKRD37, BMERB1, AARS2, CMIP, COL1A1, AGPS, ABHD6, CCDC28B, CIAO1, ARHGAP19, ADAP2, CGN, ABHD17C, ARMC1, CDR2L, ALG10B, CBFB, BOC, CPD, C2CD5, CD160, ANXA3, ALDH1B1, ARF5,
ATP5PF, CARNS1, ARFGEF2, BSDC1, ACADSB, CDC42BPB, ARMC6, CAGE1, AIRIM, CEACAM5, CFAP45, BCAS4, ADAMTS16, COX18, CCDC150, ARHGAP33, CALB2, ARL1, ACVR1C, CARS2, ADRA2C, ASAH2B, ARRDC3, CRISPLD1, CCDC85A,
CFAP97, CNTD1, ATP9B, AASDHPPT, ACOT2, ACTR6, ARID5B, BICDL2, C1orf198, CHRAC1, AAK1, CLIP3, AKAP8L, ARID4B, BATF2, CARTPT, APH1B, AADACL4, ANKRD26, BAIAP2L2, ACAT2, BBS1, ACSS1, ADAM32, CDK5R1,
ASIC1, AHCY, ABHD14A-ACY1, DNAI7, EPOP, ATP7A, ADAM30, CDKN2B, ATP13A1, ASTL, CALU, ACAT1, CHERP, CNPY1, CISH, CBARP, CHCHD6, B3GNT7, CHLSN, CNGA4, ADNP, CEP15, CR1L, CDON, CFL1,
CHP1, C11ORF48, C9orf40, CCNB2, CD2AP, ACYP1, CITED4, CNIH3, CMPK1, CKLF-CMTM1, C1orf50, CCDC88B, CCDC140, BBS12, CCDC127, FAAP24, BRPF3, ANKRD53, C11orf71, CD164, CPT1B, C19orf48P, CACTIN-AS1, MRNIP, ADSS2,
COL6A4P1, CCDC93, CPSF1, ABTB2, APOC3, APOC1, CNNM3, COL21A1, ACE, CALCB, ALOX12P2, ADM5, CCDC88C, CFAP69, ATIC, HAPSTR1, CDH11, CASKIN1, CCDC63, CDC42EP4, CHCHD5, CEBPZ, AK3, C1RL-AS1, DEMA1,
TRMO, CHTOP, CALCOCO2, AXDND1, ABCB10, BIK, ADCK2, CFL1P1, CDH2, ASB9P1, CCDC59, ARHGAP5, C11orf96, CHSY1, SGF29, CHPF2, CACNG7, ANP32B, ANKRD45, AGBL3, BBS4, ADAM8, BTBD1, ACCS, COX4I1,
CETN4P, DEPP1, APLP2, MTNAP1, ACACA, ABCB6, FAM194C, AP5M1, BATF3, C9orf78, TMEM267, CRIP3, ANGPTL2, CAMKK2, C1QL1, BBOX1, BRAP, CCND1, BACE2, CCAR1, CREB5, AR, CCDC144A, CNOT2, ARL2,
C7orf25, ASXL1, CEMIP, BLOC1S1-RDH5, BCL11B, ATP8A1, ATF6, ABCB7, BRK1, AP2M1, C1QL3, CATSPERG, CD6, AMDHD1, ATP5PD, CCDC34, BICC1, ABHD14A, AFAP1L2, CHMP2A, CELP, AP4M1, BPIFA2, ACVR2A, BABAM2,
ADI1, CAPG, ANKRD65, CNGA3, C5orf24, ARSA, CCZ1, CCDC42, CLGN, CPZ, BTBD18, CFAP97D1, C3orf52, CLCNKB, APEX1, ATF7IP, ACP1, ARHGAP21, FIMP1, ALOXE3, ATP6AP2, VPS35L, AZIN1, ATP2B4, ARIH2OS,
ATP6V0D1, ANKK1, ARMC12, ALDH1A2, CCDC136, BAG5, ABL1, ATP10A, A2ML1, AFMID, ARMCX5, CDKL4, ARHGEF17, CAPN15, CCNYL1, ADCK1, POPDC1, CCZ1B, ADAM9, CASC15, CDK5RAP3, CDC42EP1, CEP162, ACBD6, CASP9,
CCDC39, CFAP300, CREB3, COPB2, ADAMTSL1, ARF3, CEP250, ASF1B, ATP11B, CARM1, ATP1B1, CETN3, CARINH, HDIP1, C8G, BHMT, TMEM250, SAMTOR, AQP11, FMC1, B4GALNT1, ADAMTS2, CIRSR, CAPN5, B3GLCT,
APOBEC3G, LCOR, COA5, BTG3, COPZ2, CDH7, ARL8B, CCDC124, ACTL9, ADGRL2, FAM241B, ALDH3A2, ATP5MC3, AIP, COCH, CGB2, CARS1, GPAT4, ARL5C, CLPX, CCL1, BACC1, ABCA4, CCDC186, C1QBP,
VMA22, CALCR, BEST4, ALKBH2, ATP6V1A, ARHGAP42, BCO2, B3GALT6, CDO1, CDKN1C, C12orf71, ABHD12, AQP6, CLDN23, CNPY2, ARMCX6, ABHD18, ATXN7L3, BRPF1, BBIP1, ASB7, BOD1, CCDC66, CBY3, ARFRP1,
AKIRIN1, BLOC1S5-TXNDC5, ANO6, ATCAY, CA13, C3orf80, CPLANE1, DRC12, ADGRG2, COL4A2, CAMK4, B4GALT3, ARL5A, CDC42BPG, CCDC102A, ANKRD46, ALG5, CNNM2, BTD, ANKRD22, CEBPG, ADAMTS7, ALG13, CNKSR2, ACSM1,
CERS1, CPSF4L, ALKBH8, APOL5, COG6, LINC02870, CNTN4, CDS2, CKLF, BMPR2, TLE5, ASAP1-IT1, ABHD3, BCDIN3D, AGAP1, COPA, ADAM19, GRK2, BBS2, ATP9A, ACTR8, CGB7, ACTL6A, CHSY3, ARSD,
CDC42EP2, ANXA2R, C11orf21, ALPK3, BAP1, ARSK, CDK6, CRMA, AIMP2, CISD3, ABCA3, CA1, BCLAF1, CPE, HIKESHI, TEDC1, CRADD, ABCC2, CCT6B, ASB2, CA9, BRSK2, CCDC159, CASP3, ATP6V1B2,
AASS, SNHG28, C1orf122, CCS, ANKRD36, BFSP1, ALLC, CD24, CRK, ARC, AP1AR, CARD9, CLYBL, CBX3, CD59, ADIPOR2, AIPL1, ARMH4, AOC2, CNPPD1, C2CD3, CENPN, ARIH2, CLUL1, ANKRD9,
CEP131, AP3D1, CRELD2, ALG1L1P, ACTC1, AP3B1, ARMCX4, CEP19, BBS9, CLHC1, BRWD1-AS1, KYAT1, CORO1C, CD2BP2, C19orf12, ACAP3, AP1B1P1, APP, CNOT6L, AARD, CDH23, AKT2, BCL7A, DMAC2, ABCA17P,
CASP6, ACAA1, ALDH16A1, BHLHE40, CCDC163, CRYBG1, ADRB2, BLOC1S1, AP1S2, ATAD3A, CPNE1, COL24A1, CDYL2, CDH22, CIDECP1, ODAPH, CPEB2, COMMD7, CHCHD10, COQ10B, COX15, ATF4, CGB1, ARHGEF26, CD82,
ABCD4, BMF, BPI, ARHGEF1, ANXA11, AAA1, S1PR3, BRCA2, ALDOA, C3orf49, B3GALT5-AS1, CFD, CCNK, CPLX1, CCL20, ATOH7, CFH, CCDC68, BAG2, CORO1B, ALX1, CCL8, ARPP19, CBX4, AHSA2P,
ARID2, C1orf21, ARRB1, BTG4, AQR, CENPA, CDH4, APBA1, CDK3, ARPC3, CAST, CEBPE, CEP78, CCDC87, C8orf82, ARSB, AMPD3, ADAMTS8, ABCA8, AMZ1, AGTRAP, CD63, BZW1, COMMD6, BFAR,
CASC2, CD300LG, APEH, ACVR1, COMTD1, CAMK2D, CA3, CD83, CDC14B, COX8A, AKR1B1, BLOC1S5, CNTN5, PKD1L1-AS1, AARS1, CHEK1, C11orf68, BCL2L14, ADSS1, CENPS, HOATZ, BGLAP, ATAD3B, CARD8, C8orf76,
C1orf115, ANKIB1, CORO2B, CEP44, CCDC122, B4GALT1, B9D1, AURKAIP1, CKAP5, ACOX3, ODAD3, CEP350, CEMP1, CEBPD, C9orf50, ATR, CDC20B, LINC01621, CORIN, CENPC, CACNA1C, CA5B, BTN3A1, ARL5B, ANKRD17,
AP3S1, SMIM29, ANGPTL5, BDP1, CNBP, BMP2K, AZIN2, ANKRD30BL, CR2, ARAP1, COPS7B, BTBD10, ANKH, AP1B1, CREBBP, CHST15, CCDC77, ACBD7, ATP7B, XTBD1, COBL, C10orf88, ADAM28, CA2, AP1S1,
ATP12A, CHST12, ABR, ADPRM, NKAPD1, ADGRL1, COG2, ANAPC5, COX11, CHD7, MACIR, COQ6, ANKZF1, HDHD5, APOBEC3F, C2CD4D, BACH2, ADORA2B, ANO9, ANAPC10, ALK, ADGRB3, APCDD1L, ACTR1A, ADAM15,
APOBEC1, CABP1, BPNT1, CDC27, CNRIP1, CEP85, CEP112, AKAP10, CCDC6, CAMK2B, PAK6-AS1, CHST2, CATSPERE, CLPB, ABCC1, CNDP2, C14orf39, ATXN7L1, CCDC97, RRM2, CEP120, CCDC86, ANKRD13C, CEP76, ALKBH3,
CFAP53, CC2D1B, ALS2CL, C16orf95, COLGALT2, RMC1, CNNM4, AIG1, CKAP2, ARSI, CERK, CEACAM8, TMEM268, AK9, ARFGAP2, AKAP1, ARHGEF39, BTG2, ANKMY1, IL40, ATF5, C2orf42, C18orf54, CEP152, ASRGL1,
COG3, ATP5ME, BEND6, CNOT11, AP3S2, AEN, ANKLE1, COLGALT1, CDC42EP3, ARAF, CALB1, NDUFAF8, BKGD, ARK2N, C6orf132, CCDC144BP, CCDC13, ARHGAP26, B3GNT5, CRIM1, BCL9L, CFAP61, BOLA3-DT, CD22, ACTG1,
C1RL, CDC7, C1QL4, CCDC148, ADGRG6, CFAP90, CAP1, ATP6V1G1, ANGPT1, COIL, COMMD3, AKAP12, ADIG, CCT2, CLTB, AMIGO2, CCDC9B, BAG4, CALHM2, CREB1, CCNB1IP1, NAXD, ALKBH7, CCDC33, BAZ2A,
AIF1L, COQ8A, CIMIP6, BCAR3, CDC23, ACTL8, CCKBR, POPDC1-AS1, CACNA1D, COL22A1, BBX, CEACAM3, ARHGEF10L, CCDC184, MIX23, HROB, C8orf34, CDH9, CRHBP, ANKRD19P, CFAP52, CFAP276, CCDC144NL, CABLES2, ASCL4,
AOX1, BBS5, CRCP, ADGRE5, CLCF1, ACO1, CDK8, ALG2, C11orf58, ATP6V1C2, CBLB, C5orf34, CENATAC, CENPH, ADPRH, CIB2, C1orf220, BCL2L11, ANXA5, AFP, CLSTN3, ACY1, ATAD1, CFTR, CENPW,
C9orf72, AP4E1, CATSPERD, CFAP210, ACOT8, CRKL, CCNG2, BCL11A, CCNB1, NCBP3, ASCC3, ARL4C, C1orf141, CCDC73, B3GNT1, C3orf36, COL5A2, COPZ1, CCDC142, CFAP58, BOLA3, APBB2, ARVCF, ARHGAP20, FNDC11,
CD302, ARF1, CASP8, CCDC14, CACNB3, PEX39, CCDC38, ADAMTS20, AGO4, ASAP1, APOA5, SPMIP4, C1orf56, C2CD4B, CBY1, STMP1, CAMK2N1, BCAT1, CASKIN2, BLM, ANKRD34B, CFAP184, CDC26, ANKMY2, ARHGAP22,
CBR4, ADAMTSL3, C3orf38, CCNC, ARL13B, CMTM7, AGAP3, BOLL, PRXL2C, AP1M1, AUH, MIR1915HG, AGMAT, COL13A1, CFAP77, CLK4, CCNH, CHD4, ADPRS, DNAAF9, ATF2, ASCC2, CCNG1, C5orf63, CEP192,
TMEM266, CPA1, ALG12, ATP5F1B, CDC42SE1, ANKRD34A, COLEC11, CHRDL2, BLOC1S4, ADRM1, RTL10, ASB6, C11orf87, ATP6V0A4, AMIGO3, BLOC1S6, C17orf100, ATP6V1F, ATP5MC2, CCDC18, CDH15, CPPED1, C1orf35, AGPAT5, ACSL3,
COMMD2, CHD1L, COL1A2, C8orf58, ASB8, ARID5A, EPCIP-AS1, BIRC3, BRI3, BSCL2, ABT1, ALAD, CCDC178, AGAP2, AZGP1P1, ATG12, EMSY, BCKDHB, CCDC22, C1QB, BNIP1, ALS2, BMS1, ARHGAP31, CAND2,
C1orf174, ATMIN, CDK5R2, CDV3, AVPR1B, AAAS, APBA3, BTF3, ACYP2, CNOT7, CDK18, CDKN1A, CASQ1, BCKDHA, ABI3BP, CDIPT, COL16A1, C11orf16, ARL3, ARHGAP11B, ALG9, ARF4, CLIP4, GATD3, ACAN,
CLDN9, B4GALT4, ACBD4, CAAP1, COMMD4, ACTL10, CBLN3, COPS2, BMAL1, APOE, ATP6V0A2, AP2A2, COL11A1, CLOCK, AURKA, CAPSL, CACNA1H, ANAPC7, C14orf132, CHCT1, CELF5, ADCY1, ATP2C2, ARMCX5-GPRASP2, ATP5MC1,
ALAS1, ADAMTS9-AS2, COQ5, CD274, CCNO, COPRS, CLK1, CDK5RAP1, BYSL, CAP2, BEX1, CCSAP, ADAM12, ADGRE2, INTS13, ARHGAP10, ASAP3, BMPR1A, ARL4A, ABHD1, COG1, COLCA1, CCDC82, CDKN2C, ANO3,
CDK11B, CPS1-IT1, ANXA6, B3GAT2, CHST5, AKR1E2, CHD3, CATSPERT, CCSER2, ATP1A1, C1QTNF1, CCDC92, CEL, BLOC1S2, CFAP20, CEP57L1, AFF1, BMP2, C12orf56, ADD1, CFAP36, ATP5F1E, CD58, AARSD1, CHEK2,
ODAD1, C19orf73, ALYREF, ALG11, CFAP119, CAB39, ANAPC11, C11orf24, BTC, BACE1, CD151, CCT3, CKAP4, CREB3L2, CMTM4, CBLN2, ADGRD2, CEACAM6, CLEC14A, CCDC71L, AVPI1, AP3M2, ARHGAP5-AS1, ASNS, CNPY3,
CMC2, CEBPA, CHMP6, ARHGAP27, ANKRD63, COX5B, ALDH3B1, AGAP11, CFAP126, CLEC16A, CCDC30, CDH12, ACKR3, CNNM1, DIPK2A, TRAPPC14, ABCB9, CPNE8, TEKTIP1, ASH1L, BTG1, INAVA, CBLL1, BCL7C, ABHD8,
MICOS13, AVIL, ASGR1, CACNA2D1, CREBZF, CCDC8, ATAD2B, CNKSR3, CIMIP2C, BOD1L1, ADK, CCNA2, LINC02872, ADORA1, C21orf91, CFAP73, TMEM121B, DRC2, ADAMTS14, ALPL, ACOT1, COMMD10, BTRC, CAPNS1, BRD8,
CREG2, BIRC2, CDC25B, CCDC85B, CCM2, ATXN1, ANKRD18A, CDH6, CNN3, MYG1, AXIN2, ABCD2, BCL2L13, ARHGEF16, ADAMTSL5, CCDC180, CEP97, CLDN11, AKR1B15, BRF2, CRBN, ARPC4-TTLL3, CADPS, ADIPOR1, AMDHD2,
CHGB, BNIP2, BTBD8, CCNT2, COQ4, CSTPP1, AHCYL1, ATXN1L, ARCN1, CATSPER2P1, RPP38-DT, CCDC83, C1R, RIMOC1, CHKA, ACBD5, ALDH1L2, PRMT2IP, CPNE4, DMAC2L, CDK17, CBX2, GON7, ANKRD42, C1orf54,
ANAPC4, CECR3, CHD5, ARHGEF12, BAD, APOA1, CAMKK1, CCL27, ARHGAP19-SLIT1, ACOT4, ATP6V0B, ANKRD18B, LINC02210, ASAH1, AUP1, ANKAR, TSPOAP1, ARMC10, ARHGAP40, CLDN22, CLBA1, CNTFR, CLDN4, AIRE, ARHGAP12,
MIR646HG, ARG2, ANKRD6, ARFIP1, CCNL1, ABI1, ATP1B3, CDC20, CACNB4, BANF1, ARHGEF7, CHD2, ARMH3, ADAMTS19, PEAK3, BTBD16, CERCAM, C16orf86, ABCA2, CADPS2, AVPR1A, BTN1A1, APOO, CARF, ANLN,
CPEB4, ARHGAP6, AGRN, CD276, CORO7-PAM16, CIMIP5, ARHGDIA, C2orf69, CLIC4, ADAM17, C12orf57, ABHD13, CEP95, ASXL2, CIART, ARL6IP1, ADAMTS9, ACOT11, CLIP1, CD72, CDADC1, ASCL2, ABHD4, ABHD17B, COTL1,
CDK2AP2, CENPP, ARFIP2, BAIAP2, CCNL2, CDNF, CHMP2B, CAPN11, SPACDR, ADAMTS3, ADRA1A, ATG16L1, AMACR, ANKRD11, ADGRG3, COX6A1, ANKRD36B, ADM, AMER1, ANKRD13D, CHPF, MEIOC, C11orf91, APPL2, BCL2L10,
CCDC181, CHD9, BICDL3P, CCNF, B3GALNT1, ZNF22-AS1, ALDH6A1, C6orf120, ATP8B3, ATP5PO, ATP6V1C1, BCS1L, CAPRIN1, CEP104, ATP13A2, CHMP1B, CLDN6, ASPHD2, CCDC7, CELF2, BPGM, CCER1, ABLIM3, CIRBP-AS1, LINC02913,
CCDC117, BRD3, ABHD5, BRWD1, ATF1, CDKN2A, ASB3, ANO5, CMPK2, CIROZ, BRAT1, ATG13, CFP, SOFU1, CDIN1, CDC14A, COL26A1, CRAT, CFAP46, COG8, C9orf163, ACOT12, AATF, A4GALT, ATP5MG,
CPEB1, COL15A1, C22orf15, BAMBI, CPSF6, C8orf48, CLEC11A, AGBL5, CCDC138, C1orf53, ADISSP, CIITA, ANKRD49, CAMK1D, BHLHE41, BICD1, APAF1, CNTNAP2, CALCA, COL6A3, CHRND, FAAP100, CEACAM1, CPNE2, CDKN3,
COBLL1, CCR1, ASF1A, ARHGEF26-AS1, ALDH7A1, AKR1A1, SLIRP-OT1, CD209, CNIH1, AAGAB, CDCA4, ARSJ, CFAP206, ARPC1A, CHRNA5, ARHGAP11A, C6orf52, ADGRA3, BLID, C21orf58, CLINT1, BDH2, CKB, CMKLR1, CDK7,
C1QL2, ACOT7, C11orf86, BBS10, COPS7A, CGRRF1, CERKL, C19orf44, ASH2L, CHMP5, ADAP1, CCDC171, CHRNB1, CIDEA, CHPT1, ALKBH5, CASP2, C8orf44, BECN1, ACAP2, AACS, ADAMTS12, C22orf46P, CMTR2, BMP8A,
CCT6A3P, COL7A1, ANKRD50, CISD2, C20orf141, ANKRD18DP, ART1, ARHGAP23, AGBL1, CCDC12, C2CD2, C16orf46, CALR3, ANKRD20A11P, CNOT4, ANKS6, ATP2B2, CDKL2, SNORC, CITED2, BCAP29, ALKBH6, ADD2, CLIC6, ATP5PB,
RAB5IF, B3GNT8, CLN3, CPED1, ASL, TRIR, BLVRB, CBX6, FAAP20, COL4A1, ARTN, CCDC40, CEP83, CCNT1, ACADVL, CADM1, CNOT8, COQ10A, CHRNA3, ATOX1, BCR, CAPZA2, ABCF3, CALM1, ANKRD52,
CAMTA1, CPNE7, BDNF, ATP8B2, CDHR2, ACOT13, ATRNL1, BANK1, AGTPBP1, POLR1G, APOB, ANAPC15, C10orf90, CCDC90B, COX6C, CCP110, COL8A1, CFAP298, AHCTF1, CHRNB4, CDCA8, ADGRF3, CA11, BAG3, ATP6V1G2,
ADD3, COL14A1, COL5A1, ADSL, CLDN1, CABCOCO1, BRI3BP, CRELD1, CRACR2A, FYB2, ASIP, COL6A1, C3orf70, AGPAT2, CALCRL, ANXA4, LIAT1, ADRA2A, CEP126, CRH, C2CD4A, CLASRP, ACTL7B, CBS, ABHD15,
CAPZA1, BASP1, BTBD17, CCDC144CP, CCT8, CPSF7, ADO, CLMP, CATIP, ANK3, SLF1, ADRB1, FIRRM, ATP5F1D, AFF4, BTBD19, CDKN2A-AS1, ATL1, PGCKA1, ALCAM, ANO8, C12orf43, MISO1, API5, ARL6IP5,
ABRACL, BICD2, ANAPC1, APOBEC3B, CHUK, AGO1, ATP6V1D, CDC40, CFAP68, AP5S1, ATP6V0A1, AVPR2, BAZ1B, PCOTH, ABCC5, CMTM8, CCBE1, BEND3, ARHGAP24, APC, AAMDC, CCDC175, CPNE5, CMTM2, BTN2A2,
VPS50, APBA2, TEX55, COX20, CKS1B, BCL6B, ALDH5A1, CHST7, ATG5, CNP, CLDN3, BTN2A1, ACP2, ATP6V0E2, MTRFR, CELF3, AAMP, CLNS1A, CHAC2, CELF1, ABCA7, CES4A, ATP6V0E1, COQ2, ARL6IP4,
ATOH8, AKT1, AJM1, ABCE1, ACIN1, ANKRD10, ARHGEF2, BRMS1L, CDH3, ANKRD13B, C3orf18, CLSPN, CDC37L1, MTRES1, COX7B, BAG1, ATG2A, CDAN1, CENPV, AASDH, ADAMTS17, AMOTL1, AP1S3, AHSA1, ADAM33,
BCL2L1, AHSG, CPT2, CHCHD1, LINC02908, ACOX2, CBL, CFAP157, C1S, CDCA7L, C10orf95, CMC1, APOC1P1, ADAMTS5, ACTA2, ANG, CDK14, APOM, C1orf52, ABCA1, CLUHP3, C17orf75, CHST13, C15orf61, CHRNA7,
CHMP4C, CDKN2B-AS1, ADRA2B, CCDC110, REX1BD, AFAP1, ARV1, CLEC12B, ANXA2P2, CDC42, BIRC6, ANGPTL4, AHI1, BORCS6, ATP10D, CAMKMT, CDK16, CEP57, AMOTL2, CENPL, CR1, CBX8, MAIP1, CES3, ACTN1,
C6orf89, CIT, COL25A1, BCL2L12, ATP5MJ, CLDN2, LINC03040, AMOT, CLPSL2, CAD, CHDH, ACSS2, APOBEC3C, AGFG1, C1QC, B2M, CCPG1, CASK, C4orf36, ALX4, ANGPT2, COLEC12, ABCF2, ARIH1, CENPO,
CCDC88A, CLP1, AHDC1, CHN1, CENPS-CORT, CAPN7, CIPC, COL2A1, AMN1, CILP, CD47, ACER2, CD9, ANKRD31, CERS5, CAV1, COL9A2, CEP89, COA3, ASAP2, SAXO5, ANKRD20A3P, C5orf52, BCAM, ABCD1,
COPS5, CDCP1, CPSF2, AKAP5, ARPC2, COMMD3-BMI1, ATP2A3, B3GNT9, CCRL2, CD200, CEP170B, CCT6A2P, C15orf40, ARHGAP17, BMPR1B, CA12, BCRP2, BANP, ABHD14B, C5orf22, APMAP, ACTR1B, CPSF3, CC2D2B, ABCC10,
NICOL1, CMTM3, CNEP1R1, ATG4A, CDKN2D, C17orf58, AANAT, CCDC107, C2orf66, C6orf141, CPN2, CCDC80, ABTB3, BMP1, CRB2, ANXA2, CDH10, AEBP1, ARL6, CRIPT, BRWD3, CDK2AP1, CRABP2, COMMD1, ANKRD2,
ATP2A1, CEP70, ALKBH4, AQP3, CCDC69, AP4S1, CELSR3, PAXX, BAX, ADAM23, CHCHD2, CLVS1, SPRING1, C8orf33, ACAD8, ADAMTS1, CCDC24, AQP7, ATP8B1, CACNG2, CASP7, CHRNA1, CNTNAP1, CDC42SE2, PIERCE1,
COL19A1, ANAPC13, ACSL4, COPE, CLSTN2, AKAP11, CD320, CH25H, CREM, YWHAH-AS1, AGO2, ADAMTS4, CFAP410, AJUBA, CNTLN, ATP6V1H, APOD, HDHD5-AS1, CASP10, C7orf57, CHAC1, ACKR1, APOLD1, CLTA, CFAP221,
CAPN10, BAK1, AK5, CDK5, BCAT2, CACNA1S, COL12A1, VXN, CAMLG, CNST, AKR1C2, ATG9A, ASB1, ANKFY1, ALDOC, NOCT, ARRB2, AADAT, ANGEL1, ALG6, ATP2A2, CPS1, BCAP31, COL8A2, BNIP3,
COXFA4L3, CFAP299, CD46, BPHL, CCDC149, CLASP2, CCNP, IFT38, CIB1, ANKRD44, CD80, CLCN3, CD81, ACTR3B, ABCB8, IFTAP, CDC34, ADGRB2, AP4B1, BRCA1, BAZ1A, ARPC5L, AXIN1, ATXN7L2, ATAD2,
COL23A1, ADAM22, CLMB, CHRNE, ATXN3, LINC02902, COA4, ANKRD39, CDS1, ACER3, ALDH9A1, CCT5, CHMP3, CFLAR-AS1, ADCYAP1, APLF, CREB3L4, ACTB, AMPH, CCDC47, ATXN2, CREBRF, ANAPC2, ASTN2, CNR1,
CORO7, AFTPH, ADCY6, BAIAP2L1, ASNSD1, ATG101, ADIRF, ANTXR1, C1QTNF2, BIVM, ARHGEF3, YJU2, COA6, ADPGK, BGN, CENPB, ACLY, ATRN, CRIP1, ALG3, ATP6V0C, CPT1C, BIRC7, ANKRD16, ADAMTS15,
CFLAR, ASB16, ATG16L2, CDT1, CARNMT1, CADM2, CNOT10, ARAP2, UQCC6, CCDC50, CANX, ASPHD1, ADRB3, ATL3, AGT, COL6A2, BTN2A3P, ARL2BP, ANKRD28, BRMS1, COL27A1, BRIX1, ANKRD20A4P, CLVS2, APBB1,
CAMTA2, CIRBP, ARL10, ACP6, BDNF-AS, CPNE3, ATXN7L3B, CPXM1, CCNE2, CDKN2AIP, CA14, DNAAF19, ACRV1, CDIP1, CNOT3, ATP6V0CP3, CDK10, CALM2, ARMC8, ARRDC2, CELSR2, CDKL3, CEP135, ARID4A, CACNB2,
CIDEB, ATXN2L, CCDC137, ANTXR2, CACTIN, MOSMO, SPOUT1, ACTR3, CNTROB, AKIP1, BRD4, COA1, AMFR

Gene list: CTCF_brain microvascular endothelial cell_hg19_1
